cell proliferation involved in outflow tract morphogenesis (GO:0061325)
Mus musculus, miEAA, GO Annotations indirect mature

microRNAs (2):
- mmu-miR-1a-3p
- mmu-miR-363-3p
